Set: intersegmental artery
Species: Danio rerio
Database: FishEnrichr library Phenotype GeneRIF
Set type: genes linked to the term through PubMed papers that mention both

Genes (13):
- rspo1 (R-spondin 1)
- tmem230a (transmembrane protein 230a)
- mgp (matrix Gla protein)
- rnf213a (ring finger protein 213a)
- gas6 (growth arrest specific 6)
- shha (sonic hedgehog signaling molecule a)
- calcrla (calcitonin receptor like receptor a)
- wnt16 (wingless-type MMTV integration site family, member 16)
- vegfaa (vascular endothelial growth factor Aa)
- isl2a (ISL LIM homeobox 2a)
- svep1 (sushi, von Willebrand factor type A, EGF and pentraxin domain containing 1)
- dll4 (delta like canonical Notch ligand 4)
- vegfd (vascular endothelial growth factor D)
